X-linked agammaglobulinaemia
Homo sapiens, PTMsigDB

Category: disease-associated sites curated by PhosphoSitePlus

Proteins with sites that go up (6):
- SRC (SRC proto-oncogene, non-receptor tyrosine kinase): Y419 up; PMID 22366891
- SYK (spleen associated tyrosine kinase): Y525 up; PMID 22366891
- PIK3R1 (phosphoinositide-3-kinase regulatory subunit 1): Y508 up; PMID 22366891
- PTK2 (protein tyrosine kinase 2): Y576 up; Y577 up; PMID 22366891
- LYN (LYN proto-oncogene, Src family tyrosine kinase): Y508 up; PMID 22366891
- VAV1 (vav guanine nucleotide exchange factor 1): Y174 up; PMID 22366891
